thymidylate 5'-phosphatase activity (GO:0050340)
Homo sapiens, miEAA, GO Annotations indirect mature

microRNAs (6):
- hsa-miR-1-3p
- hsa-miR-124-3p
- hsa-miR-155-5p
- hsa-miR-30a-5p
- hsa-miR-34a-5p
- hsa-miR-422a
